Organism: Homo sapiens
Source: DSigDB
Evidence: text mining of abstracts

Genes named with it (37):
- ACHE (acetylcholinesterase (Yt blood group)): PMID 22104710, 23577552, 22259603, 20083352, 22282296, 22695435
- ALB (albumin): PMID 22707559, 20138813, 22097861, 23797278, 22020915, 21485112
- ARSA (arylsulfatase A): PMID 20080018, 20479668, 20865586, 23668370, 22301207, 22865494
- ATP8A2 (ATPase phospholipid transporting 8A2): PMID 20164497, 23324960, 21053680, 22645941, 21453687
- AWAT2 (acyl-CoA wax alcohol acyltransferase 2): PMID 22611998, 23152700, 24829788, 23438341, 20429825, 24212533
- BAG3 (BAG cochaperone 3): PMID 20229757, 20935613, 22562540, 22833817, 24610623
- BBS9 (Bardet-Biedl syndrome 9): PMID 21794999, 22594253, 24941827, 22816281, 24830153, 20848799
- CA3 (carbonic anhydrase 3): PMID 22633809, 23486968, 22367983, 20865723, 23394830, 21777661
- CASP3 (caspase 3): PMID 22253264, 23851347, 20194355, 21047305, 21964747, 22192381
- CFB (complement factor B): PMID 21507302, 23760808, 23534860, 23480130, 23368883, 24344783
- CYP2C8 (cytochrome P450 family 2 subfamily C member 8): PMID 21105476, 21134830, 20194144, 23530020, 22331994, 22331994
- CYREN (cell cycle regulator of NHEJ): PMID 22244738, 24458022, 20630694, 24416661, 21044257, 22531485
- DDR2 (discoidin domain receptor tyrosine kinase 2): PMID 20368901, 21913735, 20235039, 20194144, 23589093, 24486756
- GCK (glucokinase): PMID 22139799, 20970825, 22949999, 20446252, 22704121, 23820652
- HBB (hemoglobin subunit beta): PMID 22850903, 23249984, 24651230, 22915889, 24864578, 22776810
- HK1 (hexokinase 1): PMID 23305490, 21946151, 21946151, 21561794, 21561794
- ICAM1 (intercellular adhesion molecule 1): PMID 21374892, 24525631, 22846676, 20486984, 24708631
- IGLL1 (immunoglobulin lambda like polypeptide 1): PMID 22265386, 21798623, 22313580, 22592214, 23998556
- IL1B (interleukin 1 beta): PMID 19444124, 19444124, 20686009, 20686009, 20486984
- IL6 (interleukin 6): PMID 21311864, 23553823, 23251531, 19444124, 24884762, 24247931
- INS (insulin): PMID 22942593, 21742347, 21824384, 24854835, 24789208, 22996200
- LDHA (lactate dehydrogenase A): PMID 21311864, 20194355, 24953444, 21857272, 22253275, 22343474
- NACC1 (nucleus accumbens associated 1): PMID 24909513, 23784541, 23182886, 21833183, 21833183
- NAV1 (neuron navigator 1): PMID 24447515, 23784541, 21752183, 21676267, 21833183
- NGF (nerve growth factor): PMID 24389409, 22038614, 22396083, 20398469, 20138055
- OPTN (optineurin): PMID 23059790, 19559500, 20667603, 20486984, 24014156
- PLXNA3 (plexin A3): PMID 20159927, 21067823, 20237042, 20100268, 22117891, 22658168
- PPT1 (palmitoyl-protein thioesterase 1): PMID 23588387, 20816764, 20939441, 23699521, 22680305, 21347406
- RYR1 (ryanodine receptor 1): PMID 22387372, 24587307, 23468398, 21270101, 21270101, 19735302
- SCN10A (sodium voltage-gated channel alpha subunit 10): PMID 24849353, 24447515, 23312086, 21752183, 21676267
- SCN5A (sodium voltage-gated channel alpha subunit 5): PMID 22336133, 21675815, 22710484, 23784541, 23845595, 19419784
- SGSM3 (small G protein signaling modulator 3): PMID 24174910, 23534860, 22464864, 24344783, 22833817
- SLC25A20 (solute carrier family 25 member 20): PMID 20074655, 22367983, 22197915, 21777661, 20450906, 21053680
- TNF (tumor necrosis factor): PMID 23659671, 19444124, 19444124, 19559500, 22020607, 24826482
- TNS1 (tensin 1): PMID 24223352, 24907873, 23320599, 21841475, 22342508
- TRAPPC9 (trafficking protein particle complex subunit 9): PMID 23872527, 24333946, 22576327, 22816281, 21453687, 23562933
- VTRNA1-1 (vault RNA 1-1): PMID 24056223, 24932639, 21364497, 21457220, 23240446, 22396083

Compound: Lidocaine hydrochloride
